# ZNF223 (zinc finger protein 223)

Organism: Homo sapiens
Source: ChEA3 tissue library, prostate
Content: genes co-expressed with the factor in samples of this tissue

Co-expressed genes (300):
PMF1-BGLAP, RAP1A, CELF3, KRT17P7, KRT17P5, TOR1AIP1, AC242988.1, GNAT2, RIT1, PRUNE1, AC008074.1, RP11-82K18.2, SDHDP6, RPL39P6, RP11-458I7.1, RP11-430H12.2, VHLL, RP5-849H19.2, MIER1, SNHG28, RP11-235D19.2, TNFSF11, RP11-216N14.5, CYCSP52, ZNF222,
DBIL5P2, SPINK4, TMCO2, RP11-475E11.2, ARPC4-TTLL3, VRTN, UBE2D3P3, RP11-101O6.2, CLCA3P, CES1P1, RP11-569G9.7, TMEM59, POU5F1P4, VPS45, NPM1P39, FABP2, PPP1R36, LRRC71, TTC24, MINDY1, XCR1, HORMAD1, GAPDHP32, KRT83, ANGPTL5,
BIRC7, RP11-793H13.10, CXXC1P1, THEM5, GSTM1, RP11-759F5.1, C2CD4D, CTD-2528L19.4, S100A6, TSACC, ALKAL2, CHRNB2, PSD, FABP4, TRAPPC8, FNDC7, CTD-2026G22.1, CIDEA, HCN3, C1orf54, ZIM2, RP11-578F21.6, HAND1, RXFP4, DEFB124,
SLC39A12, AIM2, TSKS, RP1-21O18.3, MRPL53P1, CES5A, RHOXF1, SEL1L2, VSIG8, XPNPEP2, LGALS12, SLC5A7, SNCG, CTD-2587H24.4, RP11-558F24.2, AL365181.1, FCRL1, RP11-334A14.2, CFAP45, BCO1, EGFL6, ZNF833P, H2BC20P, RBM34, CTBS,
PPP1R14A, CTD-2568A17.1, BTBD16, CEACAM21, AC009977.1, RP5-874C20.8, ETV3, COP1, TBX20, AC243756.1, FCER1A, AC002985.3, RP11-293K19.1, MROH2A, HAS1, TDRD7, COX6CP13, WDR49, FXYD6-FXYD2, IL36R, ZNF229, FCRL3, IL13, S100A5, PKN2,
SYN1, CIMAP2, AQP10, SLC30A8, FCRL6, HEATR5B, AL360294.1, AKR1B10P2, SLN, COX7A1, CCDC181, RSBN1, RP3-369A17.6, RP1-228H13.2, PADI6, CTD-2547L16.3, TIPE2, UTS2, RP11-451O13.1, FKBP7, RIT2, AURKC, UBE2V2P4, AC084219.2, RP4-604A21.1,
TULP2, RP5-1065J22.2, S100A3, TM4SF20, CTSS, CASR, RP11-182I10.2, TNNT2, MAMSTR, PRAMEF1, AL138479.3, MAP2K4P1, SNX31, APLF, DPPA2, RP11-666A1.7, RP5-1118D24.2, RP11-272L13.2, NYAP2, HMGN1P5, ZNF45, CHIAP1, RP5-908D6.1, DCST1, LENEP,
MPTX1, CHTOP, CD1A, RAD1P2, SETDB1, CYCSP51, RP5-1053E7.3, OR10J2P, RP11-404O13.4, CDC42SE1, AADACL3, RP4-593M8.1, NRBF2P3, RP11-216N14.7, RP5-892F13.2, CD5L, DPRXP1, VIP, NT5C3AP1, CHURC1-FNTB, CD1B, YTHDF2P1, RP11-403I13.10, PFN4, ZNF502,
ZNF112, MNDA, MT2P1, TDRKH, S100A7A, RP11-244E17.1, PLGLA, RP11-190A12.7, CSF3R, RP11-430G17.1, FCGR1A, MIOX, BLACE, TCF24, AC006994.1, RP4-620F22.3, SYCP1, ARSL, ETV3L, ANXA9, MTX1LP, PTGS1, NHEJ1, FGR, RPS13P2,
GFRA3, AGO4, S100A9, RP4-728D4.3, HCST, HSPE1P25, FPR1, RP11-347J14.4, RP11-448G4.2, WASHC3, RP11-272L13.4, GLT1D1, RP11-540D14.8, KIF25, UBE2L5, USP48, STXBP3, HERC5, CH17-385C13.2, MTND5P30, SULT1C2P2, SLC13A2, ATL1, TAC1, ABC13-48559800H2.1,
RPS3AP12, ARHGEF33, SYS1-DBNDD2, ART5, FOXI3, RP11-413E1.2, TMSB10P1, MT1XP1, PSMD8P1, PSME1, RPL26P9, RP11-175P13.3, RNF135, RP4-717I23.2, NTRK1, GSTM4, LINGO4, PPP1R21, NR1H4, PTAFR, FSD1L, BATF, AC092641.2, LAMTOR2, CUTC,
ZNF155, SHLD1, STX4, TDRD10, SLC6A12, VASP, RP11-296O14.1, RP3-477M7.5, ELMOD1, GDPD2, RP11-680E19.1, AC005539.2, MTND6P24, IGLV8-61, AC114760.1, DYNC1I1, RP3-476K8.4, DNAAF6, COL6A4P1, LYSMD1, PADI4, CD1D, MPL, RP11-363H12.1, SLC22A13
